Disease: immunodeficiency 67
Species: Homo sapiens
Database: GenCC gene-disease validity submissions
Identifier: MONDO:0011888

Genes (2):
- MYD88 (MYD88 innate immune signal transduction adaptor): supportive (autosomal recessive, Orphanet) PMID:31301515
- IRAK4 (interleukin 1 receptor associated kinase 4): strong (autosomal recessive, Labcorp Genetics (formerly Invitae)) PMID:610799 PMID:17893200; supportive (autosomal recessive, Orphanet); strong (autosomal recessive, PanelApp Australia) PMID:16950813 PMID:17544092
